Set: extra excretory cells WBPhenotype:0002181
Species: Caenorhabditis elegans
Database: WormEnrichr library RNAi Phenotypes WormBase 2018
Set type: genes associated with a phenotype

Genes (9):
arf-1 arf-5 grp-1 mop-25.1 mop-25.3 par-4 pig-1 strd-1 Y73B3A.18
